Organism: Danio rerio
Source: ZFIN single-gene phenotypes, by affected structure or process
Aspect: zebrafish anatomy

Genes whose perturbation gives this phenotype (1):
- vav2 (vav guanine nucleotide exchange factor 2): (decreased amount) vav2<ty127/+> ZDB-PUB-970108-4

Further genes annotated to more specific terms (1):
gdf5

Phenotype: dorsal fin pterygiophore
A range of seven to nine rod-like internal median skeletal support structures of the dorsal fin, comprised of both bone and cartilage and found between vertebrae 11 and 18.
Identifier: ZFA:0001419
Synonyms: dorsal fin support
Parent terms: is a anatomical entity; is a anatomical cluster; part of dorsal fin skeleton
Child terms with annotated genes: dorsal fin proximal radial (1)
